chemical compound accumulation: increased (rubidium(1+))
Saccharomyces cerevisiae S288C, Saccharomyces Genome Database phenotype annotations

Parent terms: is a chemical compound accumulation: increased

Genes whose perturbation gives this phenotype (5):
- HAL5 (protein kinase HAL5): overexpression, classical genetics, potassium-starved cells treated with RbCl (0.2mM) PMID:10207057
- RER1 (protein retrieval receptor): null, homozygous diploid, systematic mutation set, Rb+ influx is a measure of K+ influx PMID:22384317
- TLG2 (t-SNARE syntaxin TLG2): null, homozygous diploid, systematic mutation set, Rb+ influx is a measure of K+ influx PMID:22384317
- VPS51 (Vps51p): null, homozygous diploid, systematic mutation set, Rb+ influx is a measure of K+ influx PMID:22384317
- VPS53 (Vps53p): null, homozygous diploid, systematic mutation set, Rb+ influx is a measure of K+ influx PMID:22384317
